Organism: Sus scrofa
Source: Gene Ontology annotations
Aspect: cellular component
Evidence codes: IEA electronic annotation

Genes annotated directly (2):
- SPACA9 (sperm acrosome associated 9): is active in, IEA
- TSSK6 (testis specific serine kinase 6): is active in, IEA

Further genes annotated to more specific terms (32):
CFAP141 CFAP161 CFAP20 CFAP210 CFAP276 CFAP45 CFAP52 CFAP77 CFAP90 CFAP95 CIMIP2A CIMIP2C EFHB EFHC2 ENKUR MNS1 NME7 PACRG PIERCE2 RIBC1 RIBC2 SPMIP10 SPMIP11 SPMIP6 SPMIP8
SPMIP9 TEKT2 TEKT3 TEKT4 TEKT5 TEKTIP1 TEKTL1

GO term: axonemal microtubule doublet inner sheath
A structural network of microtubule inner proteins (MIPs) located inside the lumens of the A and B tubules of the axonemal microtuble doublet that helps stabilize the doublet microtubule.
Identifier: GO:0160110
Parent terms: is a cellular anatomical structure; part of axonemal doublet microtubule
Child terms with annotated genes: axonemal A tubule inner sheath (21); axonemal B tubule inner sheath (11)
